Organism: Canis lupus familiaris
Source: Gene Ontology annotations
Aspect: biological process
Evidence codes: IBA biological aspect of ancestor; IEA electronic annotation

Genes annotated directly (1):
- PEF1 (penta-EF-hand domain containing 1): involved in, IBA; IEA

Genes annotated directly: involved in, IEA (8):
MAPK15, SEC16A, SAR1A, LRRK2, SAR1B, TFG, PREB, MIA3

GO term: COPII vesicle coat assembly
The addition of COPII proteins and adaptor proteins to ER membranes during the formation of transport vesicles, forming a vesicle coat.
Identifier: GO:0048208
Synonyms: COPII coating of ER-derived vesicle; COPII vesicle coat formation; COPII vesicle coating
Parent terms: is a vesicle coat assembly; is a protein-containing complex assembly; part of COPII-coated vesicle budding
